Gene set: nervous system
Species: Drosophila melanogaster
Database: FlyEnrichr library Anatomy GeneRIF
Set type: genes linked to the term through PubMed papers that mention both

Genes (54):
- tau (tau)
- vn (vein)
- hb (hunchback)
- dpp (decapentaplegic)
- ey (eyeless)
- so (sine oculis)
- pros (prospero)
- AGO1 (Argonaute-1)
- 192347
- Rx (Retinal Homeobox)
- par-1 (par-1)
- GlyRS (Glycyl-tRNA synthetase)
- GluRIIA (Glutamate receptor IIA)
- Taf10b (TBP-associated factor 10b)
- Lk (Leucokinin)
- Fmr1 (Fragile X messenger ribonucleoprotein 1)
- Rab4 (Rab4)
- chinmo (Chronologically inappropriate morphogenesis)
- noc (no ocelli)
- Acam (Androcam)
- drpr (draper)
- Taf10 (TBP-associated factor 10)
- numb (numb)
- sdk (sidekick)
- Mip (Myoinhibiting peptide precursor)
- Ptp69D (Protein tyrosine phosphatase 69D)
- trio (trio)
- Sema1a (Semaphorin 1a)
- shep (alan shepard)
- Trl (Trithorax-like)
- IKKepsilon (I-kappaB kinase epsilon)
- Sidpn (similar to Deadpan)
- Dscam1 (Down syndrome cell adhesion molecule 1)
- EcR (Ecdysone receptor)
- InR (Insulin-like receptor)
- Fer2 (48 related 2)
- hth (homothorax)
- Inx3 (Innexin 3)
- foxo (forkhead box, sub-group O)
- myo (myoglianin)
- wg (wingless)
- Lar (Leukocyte-antigen-related-like)
- bsk (basket)
- spn-F (spn-F)
- seq (sequoia)
- exex (extra-extra)
- kcc (kazachoc)
- GluRIIB (Glutamate receptor IIB)
- insc (inscuteable)
- N (Notch)
- tll (tailless)
- beat-Ia (beaten path Ia)
- elB (elbow B)
- ETHR (ETHR)
